# GOBP_MACROPHAGE_CHEMOTAXIS

Organism: Homo sapiens
Source: MSigDB 2026.2.Hs, GO biological process

macrophage chemotaxis

Members (36):
PTK2B MDK DDT CMKLR1 C3AR1 CSF1 SLAMF8 LGALS3 MAPK1 TRPV4 IL34 CCL3 CORO1C CKLF C5 CCL2 AZU1 RARRES2 PTK2 MSTN CCL5 MIF MTUS1 STAP1 TNFSF18
MAPK3 AKIRIN1 C5AR1 THBS1 TAFA4 CSF1R SAA1 EDN2 CXCL17 MMP2 EDNRB

Exact source: GO:0048246
